# cell adhesion

Organism: Escherichia coli K-12
Source: Gene Ontology annotations
Aspect: biological process
Evidence codes: IBA biological aspect of ancestor; IDA direct assay; IEA electronic annotation; IMP mutant phenotype

The attachment of a cell, either to another cell or to an underlying substrate such as the extracellular matrix, via cell adhesion molecules.

Genes annotated directly (20):
- fimA (type 1 fimbriae major subunit): acts upstream of or within, IDA PMID:2863734 | involved in, IEA
- fimF (type 1 fimbriae minor subunit FimF): involved in, IMP PMID:2890081; IEA
- fimG (type 1 fimbriae minor subunit FimG): involved in, IMP PMID:2890081; IEA
- fimH (type 1 fimbriae D-mannose specific adhesin): acts upstream of or within, IMP PMID:7905476 | involved in, IMP PMID:2890081; IEA
- htrE (putative fimbrial usher protein HtrE): acts upstream of or within, IMP PMID:27696649 | involved in, IBA
- sfmA (putative fimbrial protein SfmA): acts upstream of or within, IMP PMID:20345943 | involved in, IEA
- sfmF (putative fimbrial protein SfmF): acts upstream of or within, IMP PMID:20345943 | involved in, IEA
- sfmH (putative fimbrial adhesin protein SfmH): acts upstream of or within, IMP PMID:20345943 | involved in, IEA
- uspF (universal stress protein F): acts upstream of or within, IMP PMID:16159758
- yadC (fimbrial tip-adhesin YadC): acts upstream of or within, IMP PMID:27696649 | involved in, IEA
- yadK (putative fimbrial protein YadK): acts upstream of or within, IMP PMID:27696649 | involved in, IEA
- yadM (putative fimbrial protein YadM): acts upstream of or within, IMP PMID:20345943; IMP PMID:27696649 | involved in, IEA
- yadN (putative fimbrial protein YadN): acts upstream of or within, IMP PMID:20345943; IMP PMID:27696649 | involved in, IEA
- yadV (putative fimbrial chaperone YadV): acts upstream of or within, IMP PMID:27696649
- yehD (putative fimbrial protein YehD): acts upstream of or within, IMP PMID:20345943 | involved in, IEA
- yfcP (putative fimbrial protein YfcP): acts upstream of or within, IMP PMID:20345943 | involved in, IEA
- yfcQ (putative fimbrial protein YfcQ): acts upstream of or within, IMP PMID:20345943 | involved in, IEA
- yfcR (putative fimbrial protein YfcR): acts upstream of or within, IMP PMID:20345943 | involved in, IEA
- yfcV (putative fimbrial protein YfcV): acts upstream of or within, IMP PMID:20345943 | involved in, IEA
- yraH (putative fimbrial protein YraH): acts upstream of or within, IMP PMID:20345943 | involved in, IEA

Genes annotated directly: involved in, IBA (8):
elfC fimD sfmD ybgQ ydeT yehB yhcD yraJ

Genes annotated directly: involved in, IEA (20):
yadL yqiI ydeQ curlin ydeR ybgO elfA csgB ycbV fliD ydeS elfG yraK fimI ycbU ygiL znuA yehA ybgD yeeJ

Complexes and other annotated entities (1):
- Fimbrial Tip Complex FimFGH: involved in, IMP PMID:2890081

Further genes annotated to more specific terms (18):
cdgI, cpxA, dgcC, dgcF, dgcI, dgcJ, dgcM, dgcN, dgcP, dgcQ, dgcZ, dosC, pgaB, pgaC, pgaD, ycgV, yfaL, ymdF

Identifier: GO:0007155
Parent terms: is a cellular process
Child terms with annotated genes: cell-substrate adhesion (49)
